Set: ak4
Organism: Homo sapiens
Source: Harmonizome dataset GeneRIF Biological Term Annotations
Set type: biological term
Association: gene-biological term associations from literature-supported statements describing functions of genes
Measurement: association by literature curation
adenylate kinase 4. This gene encodes a member of the adenylate kinase family of enzymes. The encoded protein is localized to the mitochondrial matrix. Adenylate kinases regulate the adenine and guanine nucleotide compositions within a cell by catalyzing the reversible transfer of phosphate group among these nucleotides. Five isozymes of adenylate kinase have been identified in vertebrates. Expression of these isozymes is tissue-specific and developmentally regulated. A pseudogene for this gene has been located on chromosome 17. Three transcript variants encoding the same protein have been identified for this gene. Sequence alignment suggests that the gene defined by NM_013410, NM_203464, and NM_001005353 is located on chromosome 1. [provided by RefSeq, Jul 2008] (NCBI Entrez Gene Database, 205)

Genes (2):
ATF3, AK4
